Disease: Rolandic epilepsy-paroxysmal exercise-induced dystonia-writer's cramp syndrome
Species: Drosophila melanogaster
Database: Alliance of Genome Resources disease annotations
Description: An infancy electroclinical syndrome characterized by onset of focal seizures in infancy and exercise-induced dystonia in childhood that has material basis in homozygous or compound heterozygous mutation in the TBC1D24 gene on chromosome 16p13.3.
Identifier: DOID:0111645
Synonyms: EPRPDC; RE-PED-WC; Rolandic epilepsy, with paroxysmal exercise-induced dystonia and writer's cramp; Rolandic-type focal motor epilepsy and exercise-induced dystonia
Parent terms: is a infancy electroclinical syndrome; is a autosomal recessive disease; is a benign epilepsy with centrotemporal spikes; is a dystonia
Evidence codes: IEA electronic annotation

Associated genes (1):
- sky (skywalker): implicated, CEA (sky<1>|sky<2>|P{UAS-hTBC1D24.G501R.GFP}unspecified) PMID:31257402 | implicated via orthology, IEA based on TBC1D24 (Hsa)

Shown not to apply (1):
- sky : not implicated, CEA (sky<1>|sky<2>|P{UAS-hTBC1D24.R360H.GFP}unspecified) PMID:31257402; CEA (sky<1>|sky<2>|P{UAS-hTBC1D24..GFP}unspecified) PMID:31257402
